ZNF92 human tf ARCHS4 coexpression
Homo sapiens, Enrichr library ARCHS4 TFs Coexp

Set type: genes whose expression correlates most with the named gene across public RNA-seq samples
Resource: http://amp.pharm.mssm.edu/archs4

Genes (299):
AASDHPPT, ABRACL, AC013399.3, AC022182.2, ACAT2, ADH5, AKIRIN1, AMD1, ANKRD46, AP1AR, APOOP5, ARGLU1, ARL4D, ASAH2B, ATAD5, ATAT1, ATF7IP, BCAT1, BEND3, BNIP3P17, BTF3L4, BUB1, BZW1, C3orf38, C4orf46,
CAND1, CBLB, CBX5, CCDC138, CCNC, CCNG1, CCNJ, CCT8, CD24, CDC123, CDC23, CEBPZ, CEP15, CEP97, CH17-262O2.2, CHD7, CHRNA3, CNOT7, CPSF6, CRB1, CRIPTO, CRMP1, CSE1L, CTD-2235C13.1, CWC22,
CXADR, DAAM1, DBR1, DCAF13, DCLRE1C, DCLRE1CP1, DCP2, DDX5, DNA2, DNAAF2, DPY30, DRD5P2, EIF1B, EIF4E, EIF4G2, ESCO1, EXOC5, FAM111B, FANCL, FANCM, FBXO5, FDFT1, FIGN, FNBP1L, FUBP1,
FZD3, G2E3, G3BP1, GALNT14, GDI2, GEMIN2, GINS1, GLCCI1, GNAI3, GNG2, GSTA4, GTF2A2, GTF2F2, H2AZ1, H3-3A, HACD3, HDAC2, HELLS, HMGB1, HNRNPA1, HNRNPA1P6, HNRNPDL, HNRNPR, HOXC12, HSPE1-MOB4,
IDH1, IDI1, INTS12, JPT1, KIAA1958, KIF20B, KLHL7, KRABD5, KRIT1, L1TD1, LANCL2, LCORL, LDHB, LENG1, LYPLA1, MAD2L1, MBIP, MED17, MED21, MLLT11, MMADHC, MOB4, MORF4L1, MRPL42, MRPL54,
MSH2, MSMO1, MTIF3, MTRNR2L12, NAE1, NANOG, NASP, NFRKB, NFYB, NPM1, NR6A1, NREP, NUDT10, NUDT11, NUDT21, NUP54, NUP93, OR7E126P, OR7E46P, ORC3, OXR1, PAICS, PAXBP1, PCDHA12, PCGF6,
PFN2, PHAX, PIK3R3, POU2F1, POU4F2, PPAT, PPIL4, PRAMEF17, PROKR2, PRPF40A, PSMA3, PSMA4, PSMC6, PSPHP1, PTBP2, PTGES3, PXYLP1, QSER1, RAD54B, RAN, RBBP4, RBMX, RCN2, REST, RIF1,
RMI1, RNF2, RO60, RP11-10G12.1, RP11-1259L22.2, RP11-15H20.8, RP11-22B23.1, RP11-436M15.1, RP11-446E9.1, RP11-446H18.1, RP11-545J16.1, RP11-849F2.7, RP11-972K6.1, RP3-340H11.2, RP4-654H19.2, RP5-1052I5.2, RPS26P8, RPS6P2, RSPRY1, SAAL1, SALL4, SBNO1, SEC61A2, SINHCAF, SKA2,
SKA3, SKIL, SLC38A1, SLC39A10, SLC7A3, SMARCA5, SMARCAD1, SMARCE1, SMC3, SMG1P2, SMIM21, SNRPE, SNRPN, SOX11, SOX4, SRP9, SRSF10, SRSF3, SRSF7, SSB, ST7, STAU2, STMN1, SUB1, SUMO1,
SUMO2, SUPT20H, SYS1-DBNDD2, TAF1B, TBCCD1, TCEA1, TCEAL7, TCF12, TCP1, TERF1, TET1, TIA1, TMEM170A, TMPO, TMSB15A, TMTC4, TRIM36, TRMT10C, TRO, TSPAN6, TTC3, TUBA1A, TUBB, TUBB2A, TUBB3,
UBE2D1, UBE2E3, UBE2G1, UBE2N, UBE2V2, UFSP2, USP1, USP44, USP45, VASH2, VBP1, VRK1, WDHD1, WNK3, WSB1, XRCC5, YWHAQ, ZBED5, ZFP42, ZFP82, ZIK1, ZNF10, ZNF107, ZNF121, ZNF146,
ZNF16, ZNF195, ZNF207, ZNF253, ZNF273, ZNF286A, ZNF317, ZNF43, ZNF551, ZNF559-ZNF177, ZNF596, ZNF626, ZNF675, ZNF708, ZNF714, ZNF721, ZNF724, ZNF730, ZNF732, ZNF738, ZNF770, ZNF821, ZNF826P, ZNF84
